Organism: Candida parapsilosis CDC317
Source: Gene Ontology annotations
Aspect: cellular component
Evidence codes: IEA electronic annotation

Genes annotated directly (1):
- CPAR2_210230 (uncharacterized protein): located in, IEA

GO term: lipid droplet
An intracellular non-membrane-bounded organelle comprising a matrix of coalesced lipids surrounded by a phospholipid monolayer. May include associated proteins.
Identifier: GO:0005811
Synonyms: adiposome; lipid body; lipid particle
Parent terms: is a intracellular membraneless organelle
